GO0006955 immune response
Mus musculus, miEAA, miRWalk GO mature

microRNAs (38):
mmu-let-7a-5p, mmu-let-7b-5p, mmu-let-7e, mmu-let-7e-5p, mmu-miR-122-5p, mmu-miR-124-3p, mmu-miR-125b-5p, mmu-miR-133a-3p, mmu-miR-136-5p, mmu-miR-140-5p, mmu-miR-142a-3p, mmu-miR-146a-5p, mmu-miR-149-5p, mmu-miR-15a-5p, mmu-miR-17-5p, mmu-miR-181a-5p, mmu-miR-19b-3p, mmu-miR-1a-3p, mmu-miR-21a-5p, mmu-miR-22-3p, mmu-miR-223-3p, mmu-miR-23b-3p, mmu-miR-24-3p, mmu-miR-26a-5p, mmu-miR-27b-3p,
mmu-miR-298-5p, mmu-miR-301b-3p, mmu-miR-30e-5p, mmu-miR-324-3p, mmu-miR-340-5p, mmu-miR-34b-5p, mmu-miR-351-5p, mmu-miR-425-5p, mmu-miR-466l-3p, mmu-mir-483, mmu-miR-758-3p, mmu-miR-7b-5p, mmu-miR-9-5p
